# positive regulation of protein export from nucleus

Organism: Nakaseomyces glabratus CBS 138
Source: Gene Ontology annotations
Aspect: biological process
Evidence codes: IEA electronic annotation

Any process that activates or increases the frequency, rate or extent of directed movement of proteins from the nucleus into the cytoplasm.

Genes annotated directly: acts upstream of or within, IEA (6):
- BCY1 (cAMP-dependent protein kinase regulatory subunit BCY1)
- CAGL0G09020g
- CAGL0J05346g
- CAGL0J11638g
- CAGL0M04961g
- SKY1 (serine/threonine protein kinase SKY1)

Identifier: GO:0046827
Synonyms: positive regulation of protein export from cell nucleus; positive regulation of protein export out of nucleus; positive regulation of protein transport from nucleus to cytoplasm; positive regulation of protein-nucleus export; up regulation of protein export from nucleus; up-regulation of protein export from nucleus
Parent terms: is a positive regulation of nucleocytoplasmic transport; is a regulation of protein export from nucleus; is a positive regulation of intracellular protein transport
Regulates: positively regulates protein export from nucleus
